Organism: Homo sapiens
Source: Probes & Drugs

Targets (8):
- MEN1 (menin 1): biochemical pActivity 4.4
- AMPC: biochemical pActivity 5.55
- KMT2A (lysine methyltransferase 2A): biochemical pActivity 4.4
- GRM1 (glutamate metabotropic receptor 1): biochemical pActivity 5.32
- RORC (RAR related orphan receptor C): biochemical pActivity 4.8
- NPSR1 (neuropeptide S receptor 1): biochemical pActivity 4.9
- MAPT (microtubule associated protein tau): biochemical pActivity 4.57
- LMNA (lamin A/C): biochemical pActivity 4.65

Compound: PD243356
